# decreased vacuolar arginine level

Organism: Schizosaccharomyces pombe
Source: PomBase single-locus phenotype annotations

A cell phenotype observed in the vegetative growth phase of the life cycle in which the amount of L-arginine measured in the vacuole is lower than normal.

Genes whose perturbation gives this phenotype (3):
- atg22 (vacuolar amino acid transmembrane transporter Atg22): atg22delta (deletion, Substance quantification) PMID:21307582
- avt3 (vacuolar amino acid transmembrane transporter Avt3): avt3delta (deletion, Substance quantification) PMID:26083598
- vma1 (V-type ATPase V1 domain-containing subunit A): vma1delta (deletion, Substance quantification) PMID:19734666

Identifier: FYPO:0001612
Synonyms: decreased level of arginine in vacuole; decreased vacuolar arginine level during vegetative growth; decreased vacuolar L-arginine level; reduced level of arginine in vacuole; reduced vacuolar arginine level
Parent terms: is a decreased level of substance in vacuole; is a decreased cellular arginine level
